microRNA set: KLF3
Species: Homo sapiens
Database: miEAA, NPInter mature

microRNAs (138):
hsa-miR-101-3p, hsa-miR-105-3p, hsa-miR-106a-3p, hsa-miR-106b-3p, hsa-miR-1183, hsa-miR-1224-3p, hsa-miR-124-3p, hsa-miR-1252-5p, hsa-miR-125a-3p, hsa-miR-125b-1-3p, hsa-miR-1264, hsa-miR-128-3p, hsa-miR-1303, hsa-miR-130a-3p, hsa-miR-130b-3p, hsa-miR-1321, hsa-miR-1322, hsa-miR-137-3p, hsa-miR-141-3p, hsa-miR-142-3p, hsa-miR-144-3p, hsa-miR-153-3p, hsa-miR-16-2-3p, hsa-miR-17-3p, hsa-miR-195-3p,
hsa-miR-200a-3p, hsa-miR-200b-3p, hsa-miR-200c-3p, hsa-miR-204-5p, hsa-miR-2052, hsa-miR-2053, hsa-miR-20a-3p, hsa-miR-20b-3p, hsa-miR-21-3p, hsa-miR-211-5p, hsa-miR-2116-3p, hsa-miR-216a-3p, hsa-miR-217-5p, hsa-miR-219a-1-3p, hsa-miR-221-3p, hsa-miR-222-3p, hsa-miR-2276-3p, hsa-miR-2355-5p, hsa-miR-23a-3p, hsa-miR-23b-3p, hsa-miR-23c, hsa-miR-25-3p, hsa-miR-27a-3p, hsa-miR-27b-3p, hsa-miR-300,
hsa-miR-301a-3p, hsa-miR-301b-3p, hsa-miR-302a-3p, hsa-miR-302b-3p, hsa-miR-302c-3p, hsa-miR-302d-3p, hsa-miR-302e, hsa-miR-30a-3p, hsa-miR-30b-3p, hsa-miR-30d-3p, hsa-miR-30e-3p, hsa-miR-3132, hsa-miR-3145-3p, hsa-miR-3154, hsa-miR-3163, hsa-miR-3169, hsa-miR-3171, hsa-miR-3190-5p, hsa-miR-32-3p, hsa-miR-323a-3p, hsa-miR-324-3p, hsa-miR-338-3p, hsa-miR-340-3p, hsa-miR-363-3p, hsa-miR-3666,
hsa-miR-367-3p, hsa-miR-3681-3p, hsa-miR-369-3p, hsa-miR-372-3p, hsa-miR-373-3p, hsa-miR-374a-3p, hsa-miR-374b-3p, hsa-miR-379-3p, hsa-miR-381-3p, hsa-miR-421, hsa-miR-4255, hsa-miR-4256, hsa-miR-4272, hsa-miR-4282, hsa-miR-429, hsa-miR-4295, hsa-miR-4319, hsa-miR-4325, hsa-miR-448, hsa-miR-449c-3p, hsa-miR-454-3p, hsa-miR-485-3p, hsa-miR-489-3p, hsa-miR-493-3p, hsa-miR-504-5p,
hsa-miR-511-5p, hsa-miR-513a-3p, hsa-miR-519a-3p, hsa-miR-519b-3p, hsa-miR-519d-3p, hsa-miR-520a-3p, hsa-miR-520b-3p, hsa-miR-520c-3p, hsa-miR-520d-3p, hsa-miR-520e-3p, hsa-miR-526b-3p, hsa-miR-544a, hsa-miR-545-3p, hsa-miR-548c-3p, hsa-miR-548d-3p, hsa-miR-548p, hsa-miR-548t-5p, hsa-miR-556-3p, hsa-miR-561-3p, hsa-miR-576-3p, hsa-miR-584-5p, hsa-miR-590-3p, hsa-miR-607, hsa-miR-609, hsa-miR-618,
hsa-miR-620, hsa-miR-622, hsa-miR-623, hsa-miR-630, hsa-miR-633, hsa-miR-641, hsa-miR-656-3p, hsa-miR-660-5p, hsa-miR-670-3p, hsa-miR-924, hsa-miR-92a-1-5p, hsa-miR-92b-3p, hsa-miR-93-3p
